# positive regulation of dendritic cell chemotaxis

Organism: Canis lupus familiaris
Source: Gene Ontology annotations
Aspect: biological process
Evidence codes: IBA biological aspect of ancestor; IEA electronic annotation

Any process that activates or increases the frequency, rate or extent of dendritic cell chemotaxis.

Genes annotated directly (1):
- CCR6 (C-C motif chemokine receptor 6): involved in, IBA; IEA

Genes annotated directly: involved in, IEA (4):
- GAS6 (growth arrest specific 6)
- CCR7 (C-C motif chemokine receptor 7)
- CALR (calreticulin)
- IL12A (interleukin 12A)

Further genes annotated to more specific terms (2):
SPI1, CCL21

Identifier: GO:2000510
Parent terms: is a positive regulation of leukocyte chemotaxis; is a positive regulation of mononuclear cell migration; is a regulation of dendritic cell chemotaxis
Regulates: positively regulates dendritic cell chemotaxis
Child terms with annotated genes: positive regulation of myeloid dendritic cell chemotaxis (2)
